LINC01023
Homo sapiens, Enrichr library lncHUB lncRNA Co-Expression

Set type: genes whose expression correlates most with the named gene across public RNA-seq samples
Resource: https://amp.pharm.mssm.edu/lnchub/

Genes (100):
TZMP1, BAD, XTBD1, CUTA, TSR3, LSMEM2, LAMTOR4, CLDND2, UQCC3, MRPL54, CCS, MRPL41, ZFAND2B, TMEM219, EDF1, TSSC4, ANTKMT, ZNHIT2, CHMP2A, PET100, NDUFA11, INAFM1, CCDC142, FDX2, C19orf25,
ENDOG, FMC1, NDUFB1, CDPF1, ATP5ME, UQCC5, COX14, DPM3, MICOS13, YBEY, SNRNP35, NDUFB7, TRAPPC2L, BLOC1S1, ARL6IP4, CHCHD5, DNAJC30, MRPL40, BCL7C, TFPT, NDUFS7, FKBP2, NDUFA13, MBLAC1, SWI5,
LENG1, ALKBH7, ELOB, UQCR11, C19orf73, AURKAIP1, BRICD5, FIS1, EMC9, ARIH2OS, ECI1, STUB1, MZT2B, MRPL53, RNASEH2C, SCAND1, FAM174C, NDUFA3, DGCR6L, SIL1, MDP1, FBXL15, SDHAF1, ROMO1, SURF1,
PHPT1, EIF4EBP3, PEX39, NDUFA2, NDUFAF8, NSMCE1, OXLD1, NAA38, GADD45GIP1, NME3, RPS19BP1, MYL5, REX1BD, TEX264, NDUFB10, ZNF688, DNLZ, ATP5F1D, PNKP, ZNF593, ZNF524, JMJD8, SMDT1, MRPL28, NFKBIL1
